# miRNA-mediated post-transcriptional gene silencing (part 2 of 4)

Organism: Homo sapiens
Source: Gene Ontology annotations
Aspect: biological process
Evidence codes: HDA high-throughput direct assay; IBA biological aspect of ancestor; IDA direct assay; IEA electronic annotation; IGI genetic interaction; IMP mutant phenotype; ISS sequence or structural similarity; NAS non-traceable author statement; TAS traceable author statement

A post-transcriptional gene silencing pathway in which regulatory microRNAs (miRNAs) elicit silencing of specific target genes. miRNAs are endogenous 21-24 nucleotide small RNAs processed from stem-loop RNA precursors (pre-miRNAs). Once incorporated into a RNA-induced silencing complex (RISC), miRNAs can downregulate protein production by either of two posttranscriptional mechanisms: endonucleolytic cleavage of the RNA (often mRNA) or mRNA translational repression, usually accompanied by poly-A tail shortening and subsequent degradation of the mRNA. miRNAs are present in all the animals and in plants, whereas siRNAs are present in lower animals and in plants.

Genes annotated directly, continued:
- MIR212: involved in, IDA PMID:34697900; IDA (has input GAB1; occurs in blood vessel endothelial cell; negatively regulates angiogenesis; has input ESM1; occurs in blood vessel endothelial cell) PMID:25217442; IDA (has input MTMR10; occurs in endothelial cell of umbilical vein; has input LSM11; occurs in endothelial cell of umbilical vein) PMID:25217442; IDA (has input NOS1; occurs in neuron; causally upstream of negative regulation of neuron apoptotic process) PMID:28089352; 1 more
- MIR214: involved in, IMP (occurs in endothelial cell of umbilical vein; has input AQP1) PMID:23238222; IDA (has input PPARD) PMID:24011070; IDA (occurs in endothelial cell of umbilical vein; has input XBP1; negatively regulates angiogenesis) PMID:25656649; IDA (has input DAPK2) PMID:25910754; 4 more
- MIR215: involved in, IDA (has input IL21; part of negative regulation of interleukin-21 production; occurs in T-helper 2 cell) PMID:28798470; IEA
- MIR217: involved in, IDA (has input SIRT1; occurs in blood vessel endothelial cell; negatively regulates protein lysine deacetylase activity) PMID:19786632; IDA (has input IL6; part of negative regulation of interleukin-6 production) PMID:28642131; IDA PMID:30720199; IEA
- MIR218-1 (microRNA 218-1): involved in, IDA (has input MECP2; has input NBEA) PMID:21067317; IDA (has input SRGAP2) PMID:21385766; IDA (has input ROBO1; occurs in blood vessel endothelial cell; has input ROBO2; occurs in blood vessel endothelial cell) PMID:21385766; IEA
- MIR219A1: involved in, IDA (has input MAPT) PMID:25574843; TAS (has input MAPT) PMID:26363795; IDA (has input TTBK1; occurs in brain; has input GSK3B; occurs in brain) PMID:30556160; IEA
- MIR22: involved in, IDA (has input AKT3; occurs in adult endothelial progenitor cell; negatively regulates sprouting angiogenesis) PMID:25323119; IDA (has input MLKL) PMID:25910754; IDA (has input CDH5; occurs in endothelial cell of umbilical vein) PMID:28112401
- MIR221 (microRNA 221): involved in, IDA (has input KIT) PMID:16330772; IMP (has input KIT; regulates TRAIL-activated apoptotic signaling pathway; has input CDKN1B; regulates TRAIL-activated apoptotic signaling pathway) PMID:18246122; IDA (has input CDKN1C; has input CDKN1B) PMID:18413744; IDA (has input HOXB5) PMID:18794255; 26 more
- MIR222: involved in, IDA (has input KIT) PMID:16330772; IMP (has input KIT; regulates TRAIL-activated apoptotic signaling pathway; has input CDKN1B; regulates TRAIL-activated apoptotic signaling pathway) PMID:18246122; IDA (has input CDKN1C; has input CDKN1B) PMID:18413744; IDA (has input CDKN1B; has input CDKN1C) PMID:19153141; 19 more
- MIR223: involved in, IDA (has input MYL2; occurs in smooth muscle cell of the pulmonary artery) PMID:27121304; IDA (has input RHOB; occurs in smooth muscle cell of the pulmonary artery; part of negative regulation of Rho protein signal transduction) PMID:27121304; IDA (has input TGFBR3) PMID:31525642
- MIR224: involved in, IDA (has input CDC42; has input CXCR4) PMID:20023705; IEA
- MIR2355: involved in, IDA (has input KDR; occurs in adult endothelial progenitor cell) PMID:28122380
- MIR23A: involved in, IDA (has input ATAT1) PMID:15131085; IGI with RNAcentral:URS0000183BED_9606 (has input SPRY2; occurs in endothelial cell of umbilical vein; has input SEMA6A; occurs in endothelial cell of umbilical vein; has input SEMA6D) PMID:21536891; IDA (has input CXCL8) PMID:24498188; IDA (has input TJP1; occurs in endothelial cell of umbilical vein; has input CCM2; occurs in endothelial cell of umbilical vein) PMID:27741223; 5 more
- MIR24-1: involved in, IDA (has input MAPK14) PMID:15131085; IDA (has input H2AX; occurs in blood vessel endothelial cell) PMID:21788589; IDA (has input RASA1; occurs in blood vessel endothelial cell) PMID:21788589; IDA (has input PAK4; occurs in blood vessel endothelial cell; causally upstream of positive regulation of endothelial cell apoptotic process; has input PAK4; occurs in blood vessel endothelial cell) PMID:21788589; 11 more
- MIR25: involved in, IDA (has input KAT2B) PMID:18728182; IDA (has input CDKN1C) PMID:19153141; IEA
- MIR26A1: involved in, IDA (has input EZH2; negatively regulates cell cycle G1/S phase transition) PMID:18713946; IDA (has input CPEB4) PMID:20660482; IDA (has input CPEB2) PMID:20660482; IDA (has input CPEB3) PMID:20660482; 13 more
- MIR26B: involved in, IDA (has input RB1) PMID:24027266; IDA (has input TLR4; occurs in peripheral blood mononuclear cell) PMID:26222045; IEA
- MIR27A: involved in, IDA (has input HMOX1; occurs in aortic endothelial cell) PMID:25327529; IDA (has input BCL2; occurs in aortic endothelial cell) PMID:25327529; IDA (has input IL1R1; occurs in aortic endothelial cell) PMID:25327529; IDA (has input CX3CR1; occurs in natural killer cell; part of cellular response to transforming growth factor beta stimulus) PMID:28791023; 8 more
- MIR27B: involved in, IDA (occurs in synovial cell; has input IL1B; part of negative regulation of interleukin-1 beta production) PMID:31124343; IDA (has input PPARG) PMID:19800867; IMP (has input PPARG; occurs in macrophage) PMID:20164187; IGI with RNAcentral:URS00003B95DA_9606 (has input SPRY2; occurs in endothelial cell of umbilical vein; has input SEMA6A; occurs in endothelial cell of umbilical vein; has input SEMA6D) PMID:21536891; 18 more
- MIR28 (microRNA 28): involved in, IDA (has input IL34; part of negative regulation of interleukin-34 production) PMID:26754294; IDA (has input LYPD3; occurs in vascular associated smooth muscle cell; causally upstream of positive regulation of smooth muscle cell apoptotic process; has input GRIA4; occurs in vascular associated smooth muscle cell) PMID:32151690; IEA
- MIR296 (microRNA 296): involved in, IDA (occurs in brain microvascular endothelial cell; has input HGS; positively regulates angiogenesis) PMID:18977327; IDA (has input NGFR) PMID:27927008; IDA (has input CASP8) PMID:27927008; IDA (has input CX3CR1) PMID:27186308; 1 more
- MIR298 (microRNA 298): involved in, IDA (has input APP; occurs in brain; part of negative regulation of amyloid precursor protein biosynthetic process) PMID:31942037; IDA (has input MAPT; occurs in brain) PMID:31942037; IDA (has input BACE1; occurs in brain; causally upstream of negative regulation of amyloid-beta formation) PMID:31942037; IEA
- MIR29A: involved in, IDA (has input BACE1; causally upstream of negative regulation of amyloid-beta formation) PMID:18434550; IDA (has input BCL2; regulates apoptotic process) PMID:20041405; IDA (has input MCL1; regulates apoptotic process) PMID:20041405; IDA (has input COL4A1) PMID:20067797; 40 more
- MIR29B1: involved in, IDA (has input BACE1; causally upstream of negative regulation of amyloid-beta formation) PMID:18434550; IDA (has input CDK6) PMID:19850741; IDA (has input MCL1) PMID:19850741; IDA (has input TET1) PMID:19850741; 64 more
- MIR29C: involved in, IDA (has input COL1A1) PMID:18390668; IDA (has input COL3A1) PMID:18390668; IDA (has input COL4A1) PMID:18390668; IDA (has input COL1A2) PMID:18390668; 47 more
- MIR301A: involved in, IDA (has input CDKN1A; occurs in smooth muscle cell of the pulmonary artery; positively regulates vascular associated smooth muscle cell proliferation) PMID:25681685
- MIR301B: involved in, IDA (has input LDLR; has input ABCA1) PMID:26501192
- MIR302A: involved in, IDA (occurs in embryonic stem cell; has input TGFBR2) PMID:22736612; IDA (has input ABCA1) PMID:25524771; IEA
- MIR302B: involved in, IMP (has input TGFBR2; occurs in stem cell; part of negative regulation of transforming growth factor beta receptor signaling pathway; has input RHOC; occurs in stem cell) PMID:21490602; IEA
- MIR302C: involved in, IDA (has input CXCL8; causally upstream of negative regulation of interleukin-8 production) PMID:26199092; IEA
- MIR302D: involved in, HDA (has input VEGFA; part of negative regulation of vascular endothelial growth factor production) PMID:18320040; IDA (has input CXCL8; causally upstream of negative regulation of interleukin-8 production) PMID:26199092; IEA
- MIR302E (microRNA 302e): involved in, IDA (has input RELA; part of negative regulation of acute inflammatory response to antigenic stimulus) PMID:29748238
- MIR30A: involved in, IDA (has input MECP2; occurs in endothelial cell of umbilical vein; negatively regulates blood vessel endothelial cell migration; has input MECP2; occurs in endothelial cell of umbilical vein) PMID:23960241; IDA (has input CREBBP; occurs in endothelial cell of umbilical vein) PMID:25217442; IDA (has input GJA1) PMID:31678166; IMP (has input DLL4; occurs in endothelial cell of lymphatic vessel) PMID:23086751; 1 more
- MIR30B: involved in, IDA (has input BCL6; occurs in T cell; part of negative regulation of regulatory T cell differentiation; has input SOCS1; occurs in T cell) PMID:22387553; IMP (has input DLL4; occurs in endothelial cell of lymphatic vessel) PMID:23086751; IDA (has input ITGA4; occurs in endothelial cell of coronary artery; negatively regulates vascular endothelial cell proliferation; has input ITGA4; occurs in endothelial cell of coronary artery) PMID:27464494; IDA (has input JDP2; occurs in blood vessel endothelial cell) PMID:28977001; 1 more
- MIR30C1: involved in, IDA (has input MTTP; part of negative regulation of triglyceride transport) PMID:23749231; IDA (has input MTTP) PMID:24007526; IDA (has input ABCC9) PMID:26115089; IEA
- MIR30C2: involved in, IDA (has input CCNE1; negatively regulates G1/S transition of mitotic cell cycle) PMID:25732226; IDA (has input TRADD; part of negative regulation of canonical NF-kappaB signal transduction; has input TRADD; negatively regulates inflammatory response) PMID:25732226; IEA
- MIR30D: involved in, IDA (has input KCNJ3; causally upstream of negative regulation of potassium ion import across plasma membrane; causally upstream of regulation of membrane repolarization; occurs in regular atrial cardiac myocyte) PMID:27180889; IEA
- MIR30E: involved in, IDA (has input ADRB1; has input ADRB2; has input BNIP3L; has input GNAI2) PMID:25950484; IDA (has input PLCG1; occurs in endothelial cell of coronary artery; negatively regulates endothelial cell apoptotic process; has input PLCG1; occurs in endothelial cell of coronary artery) PMID:27464494; IEA
- MIR31: involved in, IDA (has input SELE; part of cellular response to tumor necrosis factor; negatively regulates leukocyte adhesion to vascular endothelial cell) PMID:19949084; IDA (has input SRC; occurs in melanocyte; has input MAP3K14; occurs in melanocyte; has input RAB27A) PMID:22948084; IDA (has input TBXA2R; occurs in adult endothelial progenitor cell) PMID:24558106; IDA (has input FAT4; occurs in adult endothelial progenitor cell) PMID:24558106; 7 more
- MIR3148 (microRNA 3148): involved in, IDA (has input TLR7) PMID:23468661
- MIR3173: involved in, IDA (has input PTK2) PMID:29066351
- MIR32: involved in, IDA (has input KAT2B) PMID:18728182; IEA
- MIR320A: involved in, IDA (has input NRP1) PMID:26395742; IDA (has input IL4; part of negative regulation of interleukin-4 production; causally upstream of negative regulation of cell population proliferation; causally upstream of negative regulation of cell migration; occurs in placental villous trophoblast) PMID:31432141; IEA
- MIR323A: involved in, IDA (part of negative regulation of amyloid precursor protein biosynthetic process; has input APP) PMID:21982160; IMP (has input SMAD3; occurs in pancreatic ductal cell; part of negative regulation of SMAD protein signal transduction; has input SMAD2; occurs in pancreatic ductal cell) PMID:26908446; IEA
- MIR326: involved in, IDA (has input ABCC1; part of negative regulation of transporter activity; causally upstream of negative regulation of xenobiotic detoxification by transmembrane export across the plasma membrane) PMID:25714665; IEA
- MIR328: involved in, IDA (has input CACNA1C; has input CACNB1) PMID:21098446; IDA (has input KCNH2) PMID:25824027; IEA
- MIR329-1: involved in, IMP (has input MEF2A; occurs in fibroblast of tunica adventitia of artery) PMID:25085941
- MIR330 (microRNA 330): involved in, HDA (has input VEGFA) PMID:18320040; IEA
- MIR331: involved in, IDA (has input PFKP; occurs in smooth muscle cell of the pulmonary artery) PMID:28467929; IEA
- MIR335: involved in, IDA (has input FMN2; has input FMNL3; has input DAAM2) PMID:24223803; IDA (part of negative regulation of cell migration; has input EPHA4; part of negative regulation of cell population proliferation; has input EPHA4) PMID:28795314; IEA
- MIR338: involved in, IDA (has input SMO; negatively regulates cell migration) PMID:21671467; IDA (causally upstream of negative regulation of cell migration; has input ADAM17) PMID:26617808; IDA (has input PRNP) PMID:30451334; IDA (part of negative regulation of interleukin-6 production; causally upstream of negative regulation of interleukin-6 production; occurs in monocyte; has input IL6) PMID:30871575; 1 more
- MIR339: involved in, IDA (causally upstream of negative regulation of amyloid-beta formation; part of negative regulation of endopeptidase activity; has input BACE1; occurs in future brain) PMID:24352696; IEA
- MIR33A: involved in, IDA (has input ABCA1; occurs in liver; causally upstream of negative regulation of cholesterol efflux; has input ABCA1; occurs in macrophage) PMID:20466882; IDA (has input NPC1; occurs in macrophage; has input NPC1; occurs in hepatocyte) PMID:20466885; IDA (has input ABCA1; occurs in macrophage; has input ABCA1; occurs in hepatocyte) PMID:20466885; IDA (has input ABCA1) PMID:20566875; 7 more
- MIR33B: involved in, IDA (has input ABCA1; causally upstream of negative regulation of cholesterol efflux; occurs in liver) PMID:20466882; IMP (has input SREBF1; occurs in liver; has input ABCA1; occurs in liver) PMID:24931346; IEA
- MIR342: involved in, IDA (has input ENG; occurs in endothelial cell of umbilical vein) PMID:26857067; IEA
- MIR34A: involved in, IDA (has input SMAD4; has input FRAT1; has input BCL2) PMID:28340489; HDA (has input VEGFA; part of negative regulation of vascular endothelial growth factor production) PMID:18320040; IDA (has input SIRT1; occurs in adult endothelial progenitor cell; positively regulates angiogenesis; has input SIRT1; occurs in adult endothelial progenitor cell) PMID:20424141; IGI with RNAcentral:URS00002C7B2B_9606 (has input VCL) PMID:23047694; 23 more
- MIR34B (microRNA 34b): involved in, IDA (has input BMP2; causally upstream of negative regulation of cell population proliferation) PMID:24778011; HDA (has input VEGFA) PMID:18320040; IDA (has input PAK1) PMID:26924291; IDA (has input ABCB1; causally upstream of negative regulation of xenobiotic detoxification by transmembrane export across the plasma membrane) PMID:26924291; 1 more
- MIR34C: involved in, IGI with RNAcentral:URS000030BD69_9606 (has input VCL) PMID:23047694; IGI with RNAcentral:URS000030BD69_9606 (has input BCL6) PMID:23047694; IGI with RNAcentral:URS000030BD69_9606 (has input POFUT1) PMID:23047694; IGI with RNAcentral:URS000030BD69_9606 (has input SEMA4B) PMID:23047694; 2 more
- MIR361: involved in, IDA (has input VEGFA; occurs in adult endothelial progenitor cell) PMID:24865854; IDA (has input LPL) PMID:28444107; IDA (has input TGFB1; occurs in prostate stromal cell; part of negative regulation of transforming growth factor beta receptor signaling pathway) PMID:31694982; IDA (part of negative regulation of amyloid-beta formation; has input BACE1; occurs in neuron) PMID:31601077; 1 more
- MIR3619: involved in, IDA (has input KCNH2; causally upstream of negative regulation of potassium ion import across plasma membrane) PMID:27558843
- MIR362: involved in, IDA (has input ADAMTS1; occurs in vascular associated smooth muscle cell; negatively regulates vascular associated smooth muscle cell proliferation; has input ADAMTS1; occurs in vascular associated smooth muscle cell) PMID:28890348
- MIR363: involved in, IDA (has input CDKN1A) PMID:20190813; IDA (has input HAND1) PMID:24906886; IDA (has input HAND2) PMID:24906886
- MIR365A: involved in, IDA (has input IL6; part of negative regulation of interleukin-6 production) PMID:30233734
- MIR3661: involved in, IDA (has input PPP2CA; has input PPP2CA; has input PPP2CA) PMID:26577378
- MIR371A: involved in, IDA (has input PRNP) PMID:30451334; IEA
- MIR372: involved in, HDA (has input VEGFA; part of negative regulation of vascular endothelial growth factor production) PMID:18320040; IDA (has input CDKN1A) PMID:20190813; IMP (has input TGFBR2; occurs in stem cell; part of negative regulation of transforming growth factor beta receptor signaling pathway; has input RHOC; occurs in stem cell) PMID:21490602; IDA (has input RELA) PMID:27673408; 2 more
- MIR373: involved in, HDA (has input VEGFA; part of negative regulation of vascular endothelial growth factor production) PMID:18320040; IDA (has input RAD52; has input RAD23B) PMID:19141645; IDA (has input CXCR4) PMID:27809873; IDA (has input IRF5) PMID:30450852
- MIR374A: involved in, IDA (part of negative regulation of cell adhesion molecule production; has input JAM2) PMID:31737197; IEA
- MIR374B: involved in, IDA (has input JAM2) PMID:29575013; IEA
- MIR376C: involved in, IMP (occurs in trophoblast cell; has input ACVR1C; has input TGFBR1; occurs in trophoblast cell; causally upstream of positive regulation of cell migration) PMID:23424236
- MIR378A: involved in, IDA (has input IL33; part of negative regulation of interleukin-33 production) PMID:31824476; IDA (has input TUSC2) PMID:18077375; IDA (has input SUFU) PMID:18077375; HDA (has input VEGFA; part of negative regulation of vascular endothelial growth factor production) PMID:18320040; 1 more
- MIR383: involved in, IDA (has input IL17A; part of negative regulation of interleukin-17 production; causally upstream of negative regulation of interleukin-17 production) PMID:31648164; IEA
- MIR384: involved in, IDA (has input APP; occurs in neuroblast (sensu Vertebrata); has input BACE1; occurs in neuroblast (sensu Vertebrata)) PMID:24827165; IDA (has input CACNA1C) PMID:30241939; IEA
- MIR3909: involved in, IDA (has input IL1R1) PMID:29548280
- MIR409: involved in, IDA (has input FGB; causally upstream of negative regulation of circulating fibrinogen levels) PMID:20570858; IDA (has input IFNG) PMID:23360331; IEA
- MIR410: involved in, IMP (has input LPL) PMID:23246289; IDA (has input LPL) PMID:26820803; IDA (has input KDR; occurs in adult endothelial progenitor cell) PMID:28122380; IEA
- MIR411 (microRNA 411): involved in, IDA (has input IL18; part of negative regulation of interleukin-18 production) PMID:25231602
- MIR423: involved in, IDA (has input CDKN1A) PMID:20190813; IEA
- MIR424: involved in, IDA (has input VEGFA; occurs in vein endothelial cell; has input KDR; occurs in vein endothelial cell; has input FGFR1) PMID:21885851; IDA (has input FGF2; occurs in pulmonary artery endothelial cell; negatively regulates vascular endothelial cell proliferation) PMID:23263626; IDA (has input FGFR1; occurs in pulmonary artery endothelial cell; negatively regulates vascular endothelial cell proliferation) PMID:23263626; IDA (has input CX3CL1) PMID:23724129; 3 more
- MIR425: involved in, IDA (has input NPPA; occurs in cardiac muscle cell) PMID:27185878; IGI with RNAcentral:URS0000338542_9606 (has input NPPA; occurs in cardiac muscle cell) PMID:27185878; IEA
- MIR429: involved in, IDA (has input APP; occurs in neuroblast (sensu Vertebrata)) PMID:25152461; IDA (has input RPS6KB1) PMID:29467620; IDA (has input TJP1) PMID:29467620; IDA (has input OCLN) PMID:29467620
- MIR448: involved in, IDA (has input MEF2C; occurs in vascular associated smooth muscle cell; positively regulates vascular associated smooth muscle cell proliferation; has input MEF2C; occurs in vascular associated smooth muscle cell) PMID:28799067; IDA (has input SCN5A; occurs in ventricular cardiac muscle cell; causally upstream of negative regulation of sodium ion import across plasma membrane; part of cellular response to hypoxia) PMID:33108349; IEA
- MIR449A (microRNA 449a): involved in, IDA (has input IL6R) PMID:24429361; IDA (has input MAZ; negatively regulates cell population proliferation; has input MAZ; negatively regulates cell migration; has input MAZ) PMID:25487955; IEA
- MIR4516: involved in, IDA (has input STAT3; part of negative regulation of receptor signaling pathway via STAT; occurs in keratinocyte; causally upstream of positive regulation of keratinocyte apoptotic process) PMID:24610393
- MIR451A: involved in, IDA (has input ABCB1; part of negative regulation of transporter activity; causally upstream of negative regulation of xenobiotic detoxification by transmembrane export across the plasma membrane) PMID:18645025; IEA
- MIR454: involved in, IDA (has input SMAD4) PMID:24685242; IEA
- MIR455 (microRNA 455): involved in, IDA (has input NCSTN; causally upstream of negative regulation of amyloid-beta formation) PMID:25100943; IDA (has input REL; occurs in peripheral blood mononuclear cell) PMID:30310937; IDA (has input MYD88; occurs in peripheral blood mononuclear cell) PMID:30310937; IDA (has input APP; occurs in neuron; part of negative regulation of amyloid precursor protein biosynthetic process; causally upstream of negative regulation of amyloid-beta formation) PMID:31181293; 1 more
- MIR4632: involved in, IDA (has input JUN; occurs in smooth muscle cell of the pulmonary artery; negatively regulates vascular associated smooth muscle cell proliferation) PMID:28701355
- MIR4686: involved in, IDA (has input PRNP) PMID:30451334
- MIR4691 (microRNA 4691): involved in, IDA PMID:37403426
- MIR483: involved in, IDA (has input MAPK3) PMID:33915734; IDA (has input PARD3; occurs in intestinal epithelial cell) PMID:22101077; IDA (has input GDF3) PMID:22223106
- MIR485: involved in, IDA (has input BACE1; occurs in kidney cell) PMID:20507594; IDA (has input CASP8) PMID:25910754
- MIR486-1: involved in, IDA (has input BMP2; causally upstream of negative regulation of cell population proliferation) PMID:24778011; IEA
- MIR487B: involved in, IDA (has input THBS1; occurs in endothelial cell of umbilical vein; positively regulates blood vessel endothelial cell proliferation involved in sprouting angiogenesis; has input THBS1; occurs in endothelial cell of umbilical vein) PMID:25660232; IEA
- MIR488: involved in, IDA (has input IL1B) PMID:28915828; IEA
- MIR490: involved in, IDA (occurs in large intestine; occurs in colon; has input TGFBR1; part of negative regulation of transforming growth factor beta receptor signaling pathway) PMID:26714817; IEA
- MIR491: involved in, IDA (has input MMP9) PMID:21831363; IDA (has input ABCB1) PMID:27575876; IEA
- MIR492: involved in, IDA (has input SP1; occurs in endothelial cell of umbilical vein; part of negative regulation of angiogenesis; has input PDPK1; occurs in endothelial cell of umbilical vein) PMID:23802567; IEA
- MIR493: involved in, IDA (has input RHOC; part of negative regulation of cell migration) PMID:22057916; IDA (has input FZD4; part of negative regulation of cell migration) PMID:22057916
- MIR494: involved in, IMP (has input VEGFA; occurs in fibroblast of tunica adventitia of artery; has input FGFR2; occurs in fibroblast of tunica adventitia of artery; has input EFNB2) PMID:25085941; IDA (has input BMPER; occurs in endothelial cell of umbilical vein; negatively regulates sprouting angiogenesis) PMID:28124060; IEA
- MIR495: involved in, IDA (has input CCL2; occurs in endothelial cell of umbilical vein; positively regulates cell cycle G1/S phase transition; has input CCL2; occurs in endothelial cell of umbilical vein) PMID:25466836; IDA (has input VEZF1; occurs in adult endothelial progenitor cell; negatively regulates endothelial cell differentiation) PMID:27538588
- MIR497: involved in, IDA (has input CHUK; part of negative regulation of canonical NF-kappaB signal transduction; has input TAB3; part of negative regulation of canonical NF-kappaB signal transduction) PMID:23487264; IDA (has input IKBKB) PMID:26020802; IDA (has input APP) PMID:26440600; IDA (has input BACE1) PMID:26440600; 3 more
- MIR498 (microRNA 498): involved in, IDA (has input ZEB2; causally upstream of negative regulation of transforming growth factor beta receptor signaling pathway; has input ZEB2; causally upstream of negative regulation of canonical Wnt signaling pathway) PMID:30592286; IEA
- MIR499A: involved in, IDA (has input SOX6; occurs in cardiac myoblast; regulates cardiac muscle cell differentiation) PMID:20081117; IDA (has input KCNN3) PMID:23499625; IDA (has input FOXN3) PMID:26184978; IEA
- MIR501: involved in, IDA (has input DKK1; part of positive regulation of canonical Wnt signaling pathway) PMID:27846906; IDA (has input GSK3B; part of positive regulation of canonical Wnt signaling pathway) PMID:27846906; IDA (has input NKD1; part of positive regulation of canonical Wnt signaling pathway) PMID:27846906; IEA
- MIR503 (microRNA 503): involved in, IDA (has input CCNE1; has input CDC25A) PMID:21220732; IDA (has input FGF2; occurs in pulmonary artery endothelial cell; negatively regulates vascular endothelial cell proliferation) PMID:23263626; IDA (has input FGFR1; occurs in pulmonary artery endothelial cell; negatively regulates vascular endothelial cell proliferation) PMID:23263626; IDA (has input CX3CL1) PMID:23724129; 3 more
- MIR504: involved in, HDA (has input VEGFA; part of negative regulation of vascular endothelial growth factor production) PMID:18320040; IEA
- MIR505: involved in, IDA (has input FGF18; occurs in endothelial cell of umbilical vein; negatively regulates angiogenesis) PMID:25449503; IDA (has input HMGB1; has input MEF2D) PMID:25449503; IEA
- MIR506: involved in, IDA (has input PPARA) PMID:22036718; IDA (has input VIM) PMID:30210926; IDA (has input CXCL8; part of negative regulation of interleukin-8 production; causally upstream of negative regulation of interleukin-8 production) PMID:30210926
- MIR508: involved in, IDA (has input ABCB1; causally upstream of negative regulation of transporter activity; causally upstream of negative regulation of xenobiotic detoxification by transmembrane export across the plasma membrane) PMID:23893241; IDA (has input POLR1H) PMID:23893241; IDA (has input NFKB1; causally upstream of negative regulation of non-canonical NF-kappaB signal transduction) PMID:26801246
- MIR509-1: involved in, IDA (has input MEIS1; positively regulates cardiac muscle cell proliferation) PMID:28111633
- MIR511: involved in, IDA (has input FKBP5; occurs in neuron) PMID:27334923; IEA
- MIR514A1: involved in, IDA (has input PTEN) PMID:23874542
- MIR515-1: involved in, IDA (has input NRAS; has input MARK4; has input PIK3C2B) PMID:26882547; IDA (has input CYP19A1; occurs in trophoblast cell; occurs in cytotrophoblast; causally upstream of negative regulation of syncytium formation by plasma membrane fusion) PMID:27791094; IDA (has input GCM1; occurs in trophoblast cell; occurs in cytotrophoblast; has input FZD5; occurs in trophoblast cell) PMID:27791094; IDA (has input CDKN1A) PMID:20190813; 1 more
- MIR518A1: involved in, IDA (has input MCL1) PMID:20829195; IDA (has input CCR6) PMID:24559209; IEA
- MIR518B: involved in, IDA (has input FOXN1; regulates epithelial cell differentiation) PMID:24383669; IEA
- MIR518C: involved in, IDA (has input HSD17B1; part of cellular response to hypoxia) PMID:22203747; IEA
- MIR519B: involved in, IDA (has input CDKN1A) PMID:20190813; IDA (has input PRNP) PMID:30451334; IEA
- MIR519D: involved in, IDA (has input CDKN1A) PMID:20190813; IDA (has input EPHA4; part of negative regulation of ephrin receptor signaling pathway) PMID:29093007; IDA (has input PRNP) PMID:30451334; IEA
- MIR519E: involved in, IDA (has input CDKN1A) PMID:20190813; IEA
- MIR520A: involved in, IDA (has input CDKN1A) PMID:20190813; IEA
- MIR520B: involved in, IDA (has input CDKN1A) PMID:20190813; IDA (has input LAMTOR5) PMID:21343296; IDA (has input CXCL8) PMID:21343296; IEA
- MIR520C: involved in, IDA (has input CXCL8; part of negative regulation of interleukin-8 production) PMID:29048659; IEA
- MIR520D: involved in, IDA (has input PTK2) PMID:32198053; IDA (has input EPHA2; part of negative regulation of cell migration; has input EPHB2) PMID:24002999; IEA
- MIR520H: involved in, HDA (has input VEGFA; part of negative regulation of vascular endothelial growth factor production) PMID:18320040; IDA (has input CDKN1A) PMID:20190813; IEA
- MIR526A1: involved in, IDA (has input PPARA) PMID:24639097; IEA
- MIR543: involved in, IDA (has input EEF1E1; occurs in mesenchymal stem cell; negatively regulates cellular senescence) PMID:25465621
- MIR548C: involved in, IDA (has input MEIS1; positively regulates cardiac muscle cell proliferation) PMID:28111633
- MIR548D1: involved in, IDA (has input PPARG; occurs in mesenchymal stem cell of the bone marrow) PMID:24929254

Identifier: GO:0035195
Synonyms: gene silencing by microRNA; gene silencing by miRNA; microRNA-mediated gene silencing
Parent terms: is a regulatory ncRNA-mediated post-transcriptional gene silencing
Child terms with annotated genes: miRNA-mediated gene silencing by inhibition of translation (99); miRNA-mediated gene silencing by mRNA destabilization (102); pre-miRNA export from nucleus (2)
